schizophrenia 4
Danio rerio, Alliance of Genome Resources disease annotations

A schizophrenia that has material basis in an autosomal dominant mutation of the PRODH gene on chromosome 22q11.21.

Identifier: DOID:0070080
Synonyms: SCHIZOPHRENIA SUSCEPTIBILITY LOCUS, CHROMOSOME 22q11-RELATED; SCZD4
Parent terms: is a autosomal dominant disease; is a schizophrenia
Evidence codes: IEA electronic annotation

Associated genes (2):
- prodha (proline dehydrogenase (oxidase) 1a): implicated via orthology, IEA based on PRODH (Hsa)
- prodhb (proline dehydrogenase (oxidase) 1b): implicated via orthology, IEA based on PRODH (Hsa)
